# GOLGA6B

Organism: Homo sapiens
Source: miEAA, miRTarBase mature

microRNAs (2):
hsa-miR-383-3p, hsa-miR-450b-5p
